# hepatitis A

Organism: Rattus norvegicus
Source: Rat Genome Database disease ontology annotations
Evidence codes: ISO sequence orthology

A viral hepatitis that results in inflammation located in liver, has material basis in Hepatitis A virus (Hepatovirus ahepa), which is transmitted by ingestion of contaminated food or water, or transmitted by direct contact with an infected person. The infection has symptom fever, has symptom fatigue, has symptom loss of appetite, has symptom nausea, has symptom vomiting, has symptom abdominal pain, has symptom clay-colored bowel movements, has symptom joint pain, and has symptom jaundice.

Genes annotated directly (5):
- Ace (angiotensin I converting enzyme): ISO PMID:12458570
- Ctla4 (cytotoxic T-lymphocyte-associated protein 4): disease progression, ISO PMID:26347518
- Pdcd1 (programmed cell death 1): disease progression, ISO PMID:26347518
- Tnf (tumor necrosis factor): ISO PMID:9047083
- Xrcc1 (X-ray repair cross complementing 1): susceptibility, ISO PMID:22135187; ISO PMID:29558945

Identifier: DOID:12549
Synonyms: infectious hepatitis; viral hepatitis A; viral hepatitis, type A
Parent terms: is a Enterovirus Infections; is a Human Viral Hepatitis
